Organism: Candida albicans SC5314
Source: Candida Genome Database phenotype annotations

Genes whose perturbation gives this phenotype (2):
- SOD1 (superoxide dismutase): null, homozygous diploid, classical genetics PMID:12898709
- SOD2 (superoxide dismutase): null, homozygous diploid, classical genetics PMID:12898709

Phenotype: oxidative stress resistance: increased (lithium chloride)
Parent terms: is a oxidative stress resistance: increased
